# ATP-dependent chromatin remodeler activity

Organism: Saccharomyces cerevisiae S288C
Source: Gene Ontology annotations
Aspect: molecular function
Evidence codes: IBA biological aspect of ancestor; IDA direct assay; IEA electronic annotation; IMP mutant phenotype; NAS non-traceable author statement

An activity, driven by ATP hydrolysis, that modulates the contacts between histones and DNA, resulting in a change in chromosome architecture within the nucleosomal array, leading to chromatin remodeling.

Genes annotated directly (8):
- CHD1 (chromatin-remodeling ATPase CHD1): enables, IDA PMID:10811623; IDA (part of chromatin remodeling) PMID:10811623; IDA (part of chromatin remodeling) PMID:33174727; IBA; 1 more
- FUN30 (DNA-dependent ATPase FUN30): enables, IMP PMID:19956593; IDA PMID:20075079; IDA PMID:23779104; IMP (part of meiotic DNA double-strand break processing; part of double-strand break repair involved in meiotic recombination; occurs in chromatin) PMID:39613969; 1 more
- IES6 (Ies6p): contributes to, IDA PMID:41720950
- INO80 (chromatin-remodeling ATPase INO80): enables, IEA
- RAD26 (DNA-dependent ATPase RAD26): enables, IBA
- SNF2 (SWI/SNF catalytic subunit SNF2): enables, IMP PMID:8016655; IDA PMID:8127913; IDA PMID:8458575; IMP PMID:8458575; 1 more
- STH1 (RSC chromatin remodeling complex ATPase subunit STH1): enables, IDA PMID:12183366; IDA PMID:9799253
- YTA7 (chromatin segregase YTA7): enables, IMP (part of positive regulation of transcription by RNA polymerase II) PMID:25406467; IDA (part of DNA-templated DNA replication; part of nucleosome disassembly; occurs in chromatin) PMID:34471130; IMP (part of DNA-templated DNA replication; part of nucleosome disassembly; occurs in chromatin) PMID:34471130

Complexes and other annotated entities (9):
- ISW2 chromatin remodeling complex variant 2: enables, IDA PMID:17491017
- INO80 chromatin remodeling complex: enables, IDA PMID:24034245
- SWI/SNF chromatin remodelling complex: enables, IDA PMID:11163188
- ISW2 chromatin remodeling complex: enables, IDA PMID:17491017
- ISW1a chromatin remodeling complex: enables, IDA PMID:12482963
- Swr1 chromatin remodelling complex: enables, NAS PMID:24034246
- ISW1b chromatin remodeling complex: enables, IDA PMID:12482963
- RSC chromatin remodelling complex, variant RSC2: enables, NAS PMID:12183366
- RSC chromatin remodelling complex, variant RSC1: enables, NAS PMID:12183366

Further genes annotated to more specific terms (6):
- HDA3 (Hda3p)
- SWC3 (Swc3p)
- IRC5 (putative ATPase)
- ISW2 (DNA translocase)
- ISW1 (chromatin-remodeling ATPase ISW1)
- SWR1 (chromatin-remodeling protein SWR1)

Identifier: GO:0140658
Synonyms: ATP hydrolysis-dependent chromatin remodeler activity; ATP-dependent chromatin remodeller activity; ATPase-dependent chromatin remodeler activity
Parent terms: is a ATP-dependent activity, acting on DNA
Child terms with annotated genes: ATP-dependent histone chaperone activity (3); histone octamer slider activity (8)
